# proto-oncogene-proteins-c-abl

Organism: Homo sapiens
Source: Harmonizome dataset Phosphosite Textmining Biological Term Annotations
Set type: biological term
Association: protein-biological term associations by occurrence of biological term in abstracts of publications describing phosphosite on protein
Measurement: association by text-mining

Genes (112):
CAV1, DOK1, JUN, TNK2, MYC, YWHAB, RET, RB1, CRKL, ABL2, BCAR1, NFKBIA, PSMA7, FYN, CHEK1, RAD51, CDV3, AKT1, DLG4, CTNNB1, DGKA, CAT, CBL, SORBS3, CDK5,
PDGFRB, EMD, LGALS3, CD19, FES, STK4, RAPGEF1, SORBS1, RACK1, ATM, CTTN, MAPK15, WASF2, CASP9, RIN1, PRKN, SFN, ABI1, MAPK8, RPS6KB1, VAV1, VASP, EGFR, PRKD1, GPX1,
LYN, MTOR, PXN, RAD9A, APBB1, STK3, RAPH1, BTK, FLI1, KAT5, WWTR1, CEBPB, DDX5, NCOA3, MAPK1, ZAP70, MDM4, SIVA1, ABL1, PRKCD, BCR, NUMA1, MYLK, NFAT5, BUB3,
YAP1, MAPT, PIK3AP1, TP73, MUC1, ESR1, SH3BP2, MET, TP53, CHEK2, WASF3, PTPN11, WASL, PLSCR1, ETV6, ATR, MAPK3, ENAH, TBX21, CRK, RAD52, MAPK14, PTK2, SRCIN1, STX17,
SRC, MDM2, ERCC6, PSTPIP1, MYOD1, LASP1, TP63, CDKN1B, APP, TOP1, DCC, BMPR1A
